# vein smooth muscle contraction

Organism: Gallus gallus
Source: Gene Ontology annotations
Aspect: biological process
Evidence codes: IBA biological aspect of ancestor; IEA electronic annotation

A process in which force is generated within smooth muscle tissue, resulting in a change in muscle geometry. This process occurs in the vein. Force generation involves a chemo-mechanical energy conversion step that is carried out by the actin/myosin complex activity, which generates force through ATP hydrolysis. The vein is a vessel carrying blood away from the capillary beds.

Genes annotated directly (3):
- EDN3 (endothelin 3): involved in, IBA; IEA
- EDNRB (endothelin receptor type B): involved in, IEA
- EDN2 (endothelin 2): involved in, IBA; IEA

Identifier: GO:0014826
Parent terms: is a phasic smooth muscle contraction; is a vascular associated smooth muscle contraction
